# Epilepsy, Cryptogenic

Organism: Homo sapiens
Source: DisGeNET, curated associations
Class: Disease or Syndrome

Associated genes (82):
- SCN1A (sodium voltage-gated channel alpha subunit 1): score 0.31; CTD; 4 papers
- ADRA2A (adrenoceptor alpha 2A): score 0.30; CTD; 1 papers
- AKT1 (AKT serine/threonine kinase 1): score 0.30; CTD; 1 papers
- ALB (albumin): score 0.30; CTD; 2 papers
- BDNF (brain derived neurotrophic factor): score 0.30; CTD; 1 papers
- CHD2 (chromodomain helicase DNA binding protein 2): score 0.30; CTD; 2 papers
- CHRM1 (cholinergic receptor muscarinic 1): score 0.30; CTD; 1 papers
- CHRM2 (cholinergic receptor muscarinic 2): score 0.30; CTD; 1 papers
- DDX3X (DEAD-box helicase 3 X-linked): score 0.30; CTD; 1 papers
- DNM1 (dynamin 1): score 0.30; CTD; 1 papers
- DYRK1A (dual specificity tyrosine phosphorylation regulated kinase 1A): score 0.30; CTD; 1 papers
- EEF1A2 (eukaryotic translation elongation factor 1 alpha 2): score 0.30; CTD; 1 papers
- ERN1 (endoplasmic reticulum to nucleus signaling 1): score 0.30; CTD; 1 papers
- FOXG1 (forkhead box G1): score 0.30; CTD; 1 papers
- FLNA (filamin A): score 0.30; CTD; 1 papers
- FOLR1 (folate receptor alpha): score 0.30; CTD; 1 papers
- FOS (Fos proto-oncogene, AP-1 transcription factor subunit): score 0.30; CTD; 1 papers
- FOSB (FosB proto-oncogene, AP-1 transcription factor subunit): score 0.30; CTD; 1 papers
- GABRB2 (gamma-aminobutyric acid type A receptor subunit beta2): score 0.30; CTD; 1 papers
- GABRB3 (gamma-aminobutyric acid type A receptor subunit beta3): score 0.30; CTD; 2 papers
- GFAP (glial fibrillary acidic protein): score 0.30; CTD; 1 papers
- GNAO1 (G protein subunit alpha o1): score 0.30; CTD; 1 papers
- GPX1 (glutathione peroxidase 1): score 0.30; CTD; 1 papers
- GRIN2A (glutamate ionotropic receptor NMDA type subunit 2A): score 0.30; CTD; 2 papers
- GRIN2B (glutamate ionotropic receptor NMDA type subunit 2B): score 0.30; CTD; 2 papers
- GRM1 (glutamate metabotropic receptor 1): score 0.30; CTD; 1 papers
- HNRNPU (heterogeneous nuclear ribonucleoprotein U): score 0.30; CTD; 1 papers
- ILK (integrin linked kinase): score 0.30; CTD; 1 papers
- KCNH1 (potassium voltage-gated channel subfamily H member 1): score 0.30; CTD; 2 papers
- KCNQ2 (potassium voltage-gated channel subfamily Q member 2): score 0.30; CTD; 2 papers
- MECP2 (methyl-CpG binding protein 2): score 0.30; CTD; 1 papers
- MEF2C (myocyte enhancer factor 2C): score 0.30; CTD; 2 papers
- NPY (neuropeptide Y): score 0.30; CTD; 2 papers
- NPY2R (neuropeptide Y receptor Y2): score 0.30; CTD; 1 papers
- OPRD1 (opioid receptor delta 1): score 0.30; CTD; 1 papers
- OPRM1 (opioid receptor mu 1): score 0.30; CTD; 1 papers
- P2RX4 (purinergic receptor P2X 4): score 0.30; CTD; 1 papers
- ABCB1 (ATP binding cassette subfamily B member 1): score 0.30; CTD; 2 papers
- POLG (DNA polymerase gamma, catalytic subunit): score 0.30; CTD; 1 papers
- POMC (proopiomelanocortin): score 0.30; CTD; 1 papers
- PURA (purine rich element binding protein A): score 0.30; CTD; 1 papers
- SCN2A (sodium voltage-gated channel alpha subunit 2): score 0.30; CTD; 3 papers
- SCN8A (sodium voltage-gated channel alpha subunit 8): score 0.30; CTD; 2 papers
- SELENOW (selenoprotein W): score 0.30; CTD; 1 papers
- SLC1A1 (solute carrier family 1 member 1): score 0.30; CTD; 1 papers
- SLC1A2 (solute carrier family 1 member 2): score 0.30; CTD; 1 papers
- SLC1A3 (solute carrier family 1 member 3): score 0.30; CTD; 1 papers
- SLC6A1 (solute carrier family 6 member 1): score 0.30; CTD; 1 papers
- SLC12A2 (solute carrier family 12 member 2): score 0.30; CTD; 1 papers
- SNAP25 (synaptosome associated protein 25): score 0.30; CTD; 1 papers
- CDKL5 (cyclin dependent kinase like 5): score 0.30; CTD; 1 papers
- STXBP1 (syntaxin binding protein 1): score 0.30; CTD; 1 papers
- TGFB1 (transforming growth factor beta 1): score 0.30; CTD; 1 papers
- TSC1 (TSC complex subunit 1): score 0.30; CTD; 2 papers
- TSC2 (TSC complex subunit 2): score 0.30; CTD; 1 papers
- TXNRD1 (thioredoxin reductase 1): score 0.30; CTD; 1 papers
- UBE3A (ubiquitin protein ligase E3A): score 0.30; CTD; 1 papers
- VDAC1 (voltage dependent anion channel 1): score 0.30; CTD; 1 papers
- VDAC2 (voltage dependent anion channel 2): score 0.30; CTD; 1 papers
- SMC1A (structural maintenance of chromosomes 1A): score 0.30; CTD; 1 papers
- SPARCL1 (SPARC like 1): score 0.30; CTD; 1 papers
- KCNAB2 (potassium voltage-gated channel subfamily A regulatory beta subunit 2): score 0.30; CTD; 1 papers
- SYNGAP1 (synaptic Ras GTPase activating protein 1): score 0.30; CTD; 2 papers
- CERT1 (ceramide transporter 1): score 0.30; CTD; 1 papers
- STAMBP (STAM binding protein): score 0.30; CTD; 1 papers
- WDR45 (WD repeat domain 45): score 0.30; CTD; 1 papers
- P2RX2 (purinergic receptor P2X 2): score 0.30; CTD; 1 papers
- IQSEC2 (IQ motif and Sec7 domain ArfGEF 2): score 0.30; CTD; 1 papers
- CNTNAP2 (contactin associated protein 2): score 0.30; CTD; 2 papers
- AUTS2 (activator of transcription and developmental regulator AUTS2): score 0.30; CTD; 1 papers
- ANKRD11 (ankyrin repeat domain 11): score 0.30; CTD; 1 papers
- SLC4A10 (solute carrier family 4 member 10): score 0.30; CTD; 1 papers
- SLC12A5 (solute carrier family 12 member 5): score 0.30; CTD; 2 papers
- ARID1B (AT-rich interaction domain 1B): score 0.30; CTD; 1 papers
- PCDH19 (protocadherin 19): score 0.30; CTD; 1 papers
- ALG13 (ALG13 UDP-N-acetylglucosaminyltransferase subunit): score 0.30; CTD; 1 papers
- L2HGDH (L-2-hydroxyglutarate dehydrogenase): score 0.30; CTD; 1 papers
- ASXL3 (ASXL transcriptional regulator 3): score 0.30; CTD; 1 papers
- STX1B (syntaxin 1B): score 0.30; CTD; 1 papers
- RAB39B (RAB39B, member RAS oncogene family): score 0.30; CTD; 1 papers
- NEXMIF (neurite extension and migration factor): score 0.30; CTD; 1 papers
- HCN1 (hyperpolarization activated cyclic nucleotide gated potassium channel 1): score 0.30; CTD; 1 papers

UMLS: C0086237
